Organism: Homo sapiens
Source: TFLink, small- and large-scale evidence (part 5 of 5)

Targets, continued:
SPINK7, SPINT1, SPINT2, SPIRE1, SPIRE2, SPMAP1, SPMAP2, SPMAP2L, SPMIP1, SPMIP10, SPMIP2, SPMIP3, SPMIP4, SPMIP6, SPMIP8, SPN, SPNS1, SPNS2, SPNS3, SPO11, SPOCD1, SPOCK1, SPOCK2, SPOCK3, SPON1,
SPON2, SPOP, SPOPL, SPOUT1, SPP1, SPPL2A, SPPL2B, SPPL3, SPR, SPRED1, SPRED2, SPRED3, SPRING, SPRR1B, SPRR2A, SPRR2D, SPRR2E, SPRR2G, SPRR3, SPRTN, SPRY1, SPRY2, SPRY4, SPRYD3, SPRYD4,
SPRYD7, SPSB1, SPSB2, SPSB3, SPSB4, SPTA1, SPTAN1, SPTB, SPTBN1, SPTBN2, SPTBN4, SPTBN5, SPTLC1, SPTLC2, SPTSSA, SPTSSB, SPTY2D1, SPX, SPZ1, SQLE, SQOR, SQSTM1, SRA1, SRBD1, SRC,
SRCAP, SRCIN1, SRD5A1, SRD5A2, SRD5A3, SREBF1, SREBF2, SREK1, SREK1IP1, SRF, SRFBP1, SRGAP1, SRGAP2, SRGAP2B, SRGAP2C, SRGAP3, SRGN, SRI, SRL, SRM, SRMS, SRP14, SRP19, SRP54, SRP68,
SRP72, SRP9, SRPK1, SRPK2, SRPK3, SRPRA, SRPRB, SRPX, SRPX2, SRR, SRRD, SRRM1, SRRM2, SRRM3, SRRM4, SRRM5, SRRT, SRSF1, SRSF10, SRSF11, SRSF2, SRSF3, SRSF4, SRSF5, SRSF6,
SRSF7, SRSF8, SRSF9, SRXN1, SS18, SS18L1, SS18L2, SSB, SSBP1, SSBP2, SSBP3, SSBP4, SSC4D, SSC5D, SSH1, SSH2, SSH3, SSMEM1, SSNA1, SSPN, SSPOP, SSR1, SSR2, SSR3, SSR4,
SSRP1, SSTR2, SSTR3, SSTR5, SSU72, SSUH2, SSX2IP, SSX5, ST13, ST14, ST18, ST20, ST3GAL1, ST3GAL2, ST3GAL3, ST3GAL4, ST3GAL5, ST3GAL6, ST6GAL1, ST6GAL2, ST6GALNAC1, ST6GALNAC2, ST6GALNAC3, ST6GALNAC4, ST6GALNAC5,
ST6GALNAC6, ST7, ST7L, ST8SIA1, ST8SIA2, ST8SIA3, ST8SIA4, ST8SIA5, ST8SIA6, STAB1, STAB2, STAC, STAC2, STAC3, STAG1, STAG2, STAG3, STAM, STAM2, STAMBP, STAMBPL1, STAP1, STAP2, STAR, STARD10,
STARD13, STARD3, STARD3NL, STARD4, STARD5, STARD6, STARD7, STARD8, STARD9, STAT1, STAT2, STAT3, STAT4, STAT5A, STAT5B, STAT6, STATH, STAU1, STAU2, STBD1, STC1, STC2, STEAP1, STEAP1B, STEAP2,
STEAP3, STEAP4, STEEP1, STH, STIL, STIM1, STIM2, STIMATE, STIMATE-MUSTN1, STING1, STIP1, STK10, STK11, STK11IP, STK16, STK17A, STK17B, STK24, STK25, STK26, STK3, STK31, STK32A, STK32B, STK32C,
STK33, STK35, STK36, STK38, STK38L, STK39, STK4, STK40, STKLD1, STMN1, STMN3, STMND1, STMP1, STN1, STOM, STOML1, STOML2, STON1, STON2, STOX1, STOX2, STPG1, STPG2, STPG4, STRA6,
STRADA, STRADB, STRAP, STRBP, STRIP1, STRIP2, STRN, STRN3, STRN4, STS, STT3A, STT3B, STUB1, STUM, STX10, STX11, STX12, STX16, STX16-NPEPL1, STX17, STX18, STX19, STX1A, STX1B, STX2,
STX3, STX4, STX5, STX6, STX7, STX8, STXBP1, STXBP2, STXBP3, STXBP4, STXBP5, STXBP5L, STXBP6, STYK1, STYX, STYXL1, STYXL2, SUB1, SUCLA2, SUCLG1, SUCLG2, SUCNR1, SUCO, SUDS3, SUFU,
SUGCT, SUGP1, SUGP2, SUGT1, SULF1, SULF2, SULT1A1, SULT1A2, SULT1B1, SULT1C3, SULT1C4, SULT1E1, SULT2A1, SULT2B1, SULT4A1, SULT6B1, SUMF1, SUMF2, SUMO1, SUMO2, SUMO3, SUMO4, SUN1, SUN2, SUN3,
SUOX, SUPT16H, SUPT20H, SUPT3H, SUPT4H1, SUPT5H, SUPT6H, SUPT7L, SUPV3L1, SURF1, SURF2, SURF4, SURF6, SUSD1, SUSD2, SUSD3, SUSD4, SUSD5, SUSD6, SUV39H1, SUV39H2, SUZ12, SV2A, SV2B, SV2C,
SVBP, SVEP1, SVIL, SVIP, SVOP, SVOPL, SWAP70, SWI5, SWSAP1, SWT1, SYAP1, SYBU, SYCE1, SYCE1L, SYCE2, SYCE3, SYCN, SYCP1, SYCP2, SYCP2L, SYCP3, SYDE1, SYDE2, SYF2, SYK,
SYMPK, SYN1, SYN2, SYN3, SYNC, SYNCRIP, SYNDIG1, SYNDIG1L, SYNE1, SYNE2, SYNE3, SYNE4, SYNGAP1, SYNGR1, SYNGR2, SYNGR3, SYNGR4, SYNJ1, SYNJ2, SYNJ2BP, SYNJ2BP-COX16, SYNM, SYNPO, SYNPO2, SYNPO2L,
SYNPR, SYNRG, SYP, SYPL1, SYPL2, SYS1, SYS1-DBNDD2, SYSRN, SYT1, SYT10, SYT11, SYT12, SYT13, SYT14, SYT16, SYT17, SYT2, SYT3, SYT4, SYT5, SYT7, SYT8, SYT9, SYTL1, SYTL2,
SYTL3, SYTL4, SYTL5, SYVN1, SZRD1, SZT2, TAAR2, TAAR5, TAAR6, TAAR9, TAB1, TAB2, TAB3, TAC1, TAC3, TAC4, TACC1, TACC2, TACC3, TACO1, TACR1, TACR2, TACSTD2, TADA1, TADA2B,
TADA3, TAF1, TAF10, TAF11, TAF11L12, TAF11L14, TAF11L3, TAF12, TAF13, TAF15, TAF1A, TAF1B, TAF1C, TAF1D, TAF2, TAF3, TAF4, TAF4B, TAF5, TAF5L, TAF6, TAF6L, TAF7, TAF8, TAF9,
TAF9B, TAFA1, TAFA2, TAFA3, TAFA4, TAFA5, TAFAZZIN, TAGAP, TAGLN, TAGLN2, TAGLN3, TAL1, TAL2, TALDO1, TAMALIN, TAMM41, TANC1, TANC2, TANGO2, TANGO6, TANK, TAOK1, TAOK2, TAOK3, TAP1,
TAP2, TAPBP, TAPBPL, TAPT1, TARBP1, TARBP2, TARDBP, TARM1, TARS1, TARS2, TARS3, TAS1R1, TAS1R3, TAS2R1, TAS2R14, TAS2R19, TAS2R20, TAS2R30, TAS2R38, TAS2R39, TAS2R40, TAS2R42, TAS2R5, TAS2R50, TAS2R8,
TAS2R9, TASL, TASOR, TASOR2, TASP1, TAT, TATDN1, TATDN2, TATDN3, TAX1BP1, TAX1BP3, TBC1D1, TBC1D10A, TBC1D10B, TBC1D10C, TBC1D12, TBC1D13, TBC1D14, TBC1D15, TBC1D16, TBC1D17, TBC1D19, TBC1D2, TBC1D20, TBC1D22A,
TBC1D22B, TBC1D23, TBC1D24, TBC1D25, TBC1D26, TBC1D28, TBC1D29P, TBC1D2B, TBC1D30, TBC1D31, TBC1D32, TBC1D4, TBC1D5, TBC1D7, TBC1D8, TBC1D8B, TBC1D9, TBC1D9B, TBCA, TBCB, TBCC, TBCCD1, TBCD, TBCE, TBCEL,
TBCK, TBK1, TBKBP1, TBL1X, TBL1XR1, TBL2, TBL3, TBP, TBPL1, TBPL2, TBR1, TBX1, TBX10, TBX15, TBX18, TBX19, TBX2, TBX20, TBX21, TBX3, TBX4, TBX5, TBX6, TBXA2R, TBXAS1,
TC2N, TCAF1, TCAF2C, TCAIM, TCAP, TCEA1, TCEA2, TCEA3, TCEAL1, TCEAL3, TCEAL4, TCEAL7, TCEAL8, TCEAL9, TCEANC, TCEANC2, TCERG1, TCERG1L, TCF12, TCF15, TCF19, TCF20, TCF21, TCF23, TCF24,
TCF25, TCF3, TCF4, TCF7, TCF7L1, TCF7L2, TCFL5, TCHH, TCHHL1, TCHP, TCIM, TCIRG1, TCL1A, TCL1B, TCN1, TCN2, TCOF1, TCP1, TCP10L, TCP11, TCP11L1, TCP11L2, TCTA, TCTN1, TCTN2,
TCTN3, TDG, TDH, TDO2, TDP1, TDP2, TDRD1, TDRD10, TDRD12, TDRD3, TDRD5, TDRD6, TDRD7, TDRD9, TDRKH, TDRP, TEAD1, TEAD2, TEAD3, TEAD4, TEC, TECPR1, TECPR2, TECR, TECTA,
TECTB, TEDC1, TEDC2, TEF, TEFM, TEK, TEKT1, TEKT2, TEKT3, TEKT4, TEKT5, TEKTIP1, TEKTL1, TELO2, TEN1, TENM2, TENM3, TENM4, TENT2, TENT4A, TENT4B, TENT5A, TENT5B, TENT5C, TENT5D,
TEP1, TEPSIN, TERB1, TERF1, TERF2, TERF2IP, TERT, TES, TESC, TESK1, TESK2, TESMIN, TESPA1, TET1, TET2, TET3, TEX10, TEX101, TEX11, TEX12, TEX13C, TEX14, TEX15, TEX19, TEX2,
TEX22, TEX26, TEX261, TEX264, TEX28, TEX29, TEX30, TEX36, TEX38, TEX44, TEX46, TEX48, TEX52, TEX53, TEX54, TEX55, TEX56P, TEX9, TF, TFAM, TFAP2A, TFAP2B, TFAP2C, TFAP2E, TFAP4,
TFB1M, TFB2M, TFCP2, TFCP2L1, TFDP1, TFDP2, TFDP3, TFE3, TFEB, TFEC, TFF1, TFF2, TFF3, TFG, TFIP11, TFPI, TFPI2, TFPT, TFR2, TFRC, TG, TGDS, TGFA, TGFB1, TGFB1I1,
TGFB2, TGFB3, TGFBI, TGFBR1, TGFBR2, TGFBR3, TGFBR3L, TGFBRAP1, TGIF1, TGIF2, TGIF2-RAB5IF, TGM1, TGM2, TGM3, TGM5, TGM7, TGOLN2, TGS1, TH, THADA, THAP1, THAP10, THAP11, THAP12, THAP2,
THAP3, THAP4, THAP5, THAP6, THAP7, THAP8, THAP9, THBD, THBS1, THBS2, THBS3, THBS4, THEM4, THEM5, THEM6, THEMIS, THEMIS2, THG1L, THNSL1, THNSL2, THOC1, THOC2, THOC3, THOC5, THOC6,
THOC7, THOP1, THPO, THRA, THRAP3, THRB, THRSP, THSD1, THSD4, THSD7A, THSD7B, THSD8, THTPA, THUMPD1, THUMPD2, THUMPD3, THY1, THYN1, TIA1, TIAL1, TIAM1, TIAM2, TICAM1, TICAM2, TICRR,
TIE1, TIFA, TIFAB, TIGAR, TIGD1, TIGD2, TIGD3, TIGD4, TIGD5, TIGD6, TIGD7, TIGIT, TIMCC, TIMD4, TIMELESS, TIMM10, TIMM10B, TIMM13, TIMM17A, TIMM17B, TIMM21, TIMM22, TIMM23, TIMM23B, TIMM29,
TIMM44, TIMM50, TIMM8A, TIMM8B, TIMM9, TIMMDC1, TIMP1, TIMP2, TIMP3, TIMP4, TINAG, TINAGL1, TINCR, TINF2, TIPARP, TIPE1, TIPE2, TIPE3, TIPIN, TIPRL, TIRAP, TJAP1, TJP1, TJP2, TJP3,
TK1, TK2, TKFC, TKT, TKTL1, TKTL2, TLCD1, TLCD2, TLCD3A, TLCD3B, TLCD4, TLCD4-RWDD3, TLCD5, TLDC2, TLE1, TLE2, TLE3, TLE4, TLE5, TLE6, TLE7, TLK1, TLK2, TLL1, TLL2,
TLN1, TLN2, TLNRD1, TLR1, TLR10, TLR2, TLR3, TLR4, TLR5, TLR6, TLR7, TLR8, TLR9, TLX1, TLX2, TLX3, TM2D1, TM2D2, TM2D3, TM4SF1, TM4SF18, TM4SF19, TM4SF20, TM4SF4, TM4SF5,
TM6SF1, TM7SF2, TM7SF3, TM9SF1, TM9SF2, TM9SF3, TM9SF4, TMA16, TMA7, TMBIM1, TMBIM4, TMBIM6, TMC1, TMC3, TMC4, TMC5, TMC6, TMC7, TMC8, TMCC1, TMCC2, TMCC3, TMCO1, TMCO2, TMCO4,
TMCO5A, TMCO6, TMED1, TMED10, TMED2, TMED3, TMED4, TMED5, TMED6, TMED7, TMED8, TMED9, TMEFF1, TMEFF2, TMEM100, TMEM101, TMEM102, TMEM105, TMEM106A, TMEM106B, TMEM106C, TMEM107, TMEM108, TMEM109, TMEM11,
TMEM115, TMEM116, TMEM117, TMEM119, TMEM120A, TMEM120B, TMEM121, TMEM121B, TMEM123, TMEM125, TMEM126A, TMEM126B, TMEM127, TMEM128, TMEM129, TMEM130, TMEM131, TMEM131L, TMEM132A, TMEM132B, TMEM134, TMEM135, TMEM138, TMEM139, TMEM140,
TMEM141, TMEM143, TMEM144, TMEM145, TMEM147, TMEM14A, TMEM14B, TMEM14C, TMEM14EP, TMEM150A, TMEM150B, TMEM150C, TMEM151A, TMEM154, TMEM156, TMEM158, TMEM160, TMEM161A, TMEM161B, TMEM163, TMEM164, TMEM165, TMEM167A, TMEM167B, TMEM168,
TMEM169, TMEM17, TMEM170A, TMEM170B, TMEM171, TMEM175, TMEM176A, TMEM176B, TMEM177, TMEM178A, TMEM178B, TMEM179, TMEM179B, TMEM18, TMEM181, TMEM182, TMEM183A, TMEM184A, TMEM184B, TMEM184C, TMEM185A, TMEM185B, TMEM186, TMEM187, TMEM190,
TMEM191C, TMEM192, TMEM196, TMEM198, TMEM200A, TMEM200B, TMEM200C, TMEM201, TMEM203, TMEM204, TMEM205, TMEM208, TMEM209, TMEM210, TMEM212, TMEM213, TMEM214, TMEM216, TMEM217, TMEM218, TMEM219, TMEM220, TMEM221, TMEM222, TMEM223,
TMEM225B, TMEM229A, TMEM229B, TMEM230, TMEM231, TMEM232, TMEM233, TMEM234, TMEM235, TMEM237, TMEM238, TMEM238L, TMEM239, TMEM240, TMEM242, TMEM243, TMEM244, TMEM245, TMEM247, TMEM248, TMEM25, TMEM250, TMEM253, TMEM254, TMEM255B,
TMEM256, TMEM256-PLSCR3, TMEM258, TMEM259, TMEM26, TMEM260, TMEM263, TMEM265, TMEM266, TMEM267, TMEM268, TMEM272, TMEM273, TMEM275, TMEM33, TMEM35B, TMEM37, TMEM38A, TMEM38B, TMEM39A, TMEM39B, TMEM40, TMEM41A, TMEM41B, TMEM42,
TMEM43, TMEM44, TMEM45A, TMEM47, TMEM50A, TMEM50B, TMEM51, TMEM52, TMEM52B, TMEM53, TMEM54, TMEM59, TMEM59L, TMEM60, TMEM61, TMEM62, TMEM63A, TMEM63B, TMEM63C, TMEM64, TMEM65, TMEM67, TMEM68, TMEM69, TMEM70,
TMEM71, TMEM72, TMEM74, TMEM74B, TMEM78, TMEM79, TMEM80, TMEM82, TMEM86A, TMEM86B, TMEM87A, TMEM87B, TMEM88, TMEM8B, TMEM9, TMEM91, TMEM92, TMEM94, TMEM95, TMEM97, TMEM98, TMEM9B, TMF1, TMIE, TMIGD1,
TMIGD2, TMIGD3, TMLHE, TMOD1, TMOD2, TMOD3, TMOD4, TMPO, TMPPE, TMPRSS11B, TMPRSS11D, TMPRSS11F, TMPRSS12, TMPRSS13, TMPRSS15, TMPRSS2, TMPRSS3, TMPRSS4, TMPRSS5, TMPRSS6, TMPRSS7, TMPRSS9, TMSB10, TMSB15A, TMSB15B,
TMSB4X, TMSB4Y, TMT1A, TMT1B, TMTC1, TMTC2, TMTC3, TMTC4, TMUB1, TMUB2, TMX1, TMX2, TMX3, TMX4, TNC, TNF, TNFAIP1, TNFAIP2, TNFAIP3, TNFAIP6, TNFAIP8, TNFRSF10A, TNFRSF10B, TNFRSF10C, TNFRSF10D,
TNFRSF11A, TNFRSF11B, TNFRSF12A, TNFRSF13B, TNFRSF13C, TNFRSF14, TNFRSF17, TNFRSF18, TNFRSF19, TNFRSF1A, TNFRSF1B, TNFRSF21, TNFRSF25, TNFRSF4, TNFRSF6B, TNFRSF8, TNFRSF9, TNFSF10, TNFSF11, TNFSF12, TNFSF13, TNFSF13B, TNFSF14, TNFSF15, TNFSF18,
TNFSF4, TNFSF8, TNFSF9, TNIK, TNIP1, TNIP2, TNIP3, TNK1, TNK2, TNKS, TNKS2, TNN, TNNC1, TNNC2, TNNI1, TNNI2, TNNI3, TNNI3K, TNNT1, TNNT2, TNNT3, TNP1, TNP2, TNPO1, TNPO2,
TNPO3, TNR, TNRC18, TNRC6A, TNRC6B, TNRC6C, TNS1, TNS2, TNS3, TNS4, TNXB, TOB1, TOB2, TOE1, TOGARAM1, TOGARAM2, TOLLIP, TOM1, TOM1L1, TOM1L2, TOMM20, TOMM20L, TOMM22, TOMM34, TOMM40,
TOMM40L, TOMM5, TOMM6, TOMM7, TOMM70, TONSL, TOP1, TOP1MT, TOP2A, TOP2B, TOP3A, TOP3B, TOP6BL, TOPAZ1, TOPBP1, TOPORS, TOR1A, TOR1AIP1, TOR1AIP2, TOR1B, TOR2A, TOR3A, TOR4A, TOX, TOX2,
TOX4, TP53, TP53BP1, TP53BP2, TP53I11, TP53I13, TP53I3, TP53INP1, TP53INP2, TP53RK, TP53TG5, TP63, TP73, TPBG, TPBGL, TPCN1, TPCN2, TPD52, TPD52L1, TPD52L2, TPD52L3, TPGS1, TPGS2, TPH2, TPI1,
TPK1, TPM1, TPM2, TPM3, TPM4, TPMT, TPO, TPP1, TPP2, TPPP, TPPP2, TPPP3, TPR, TPRA1, TPRG1, TPRG1L, TPRKB, TPRN, TPSG1, TPST1, TPST2, TPT1, TPTE2, TPX2, TRA2A,
TRA2B, TRABD, TRABD2A, TRABD2B, TRAC, TRADD, TRAF1, TRAF2, TRAF3, TRAF3IP2, TRAF3IP3, TRAF4, TRAF5, TRAF6, TRAF7, TRAFD1, TRAIP, TRAJ10, TRAJ11, TRAJ12, TRAJ17, TRAJ18, TRAJ2, TRAJ22, TRAJ23,
TRAJ24, TRAJ25, TRAJ26, TRAJ27, TRAJ28, TRAJ29, TRAJ3, TRAJ30, TRAJ31, TRAJ32, TRAJ33, TRAJ34, TRAJ35, TRAJ37, TRAJ38, TRAJ39, TRAJ41, TRAJ42, TRAJ45, TRAJ46, TRAJ47, TRAJ48, TRAJ49, TRAJ5, TRAJ50,
TRAJ52, TRAJ53, TRAJ54, TRAJ57, TRAJ59, TRAJ6, TRAJ61, TRAJ7, TRAK1, TRAK2, TRAM1, TRAM1L1, TRAM2, TRANK1, TRAP1, TRAPPC1, TRAPPC10, TRAPPC11, TRAPPC12, TRAPPC13, TRAPPC14, TRAPPC2, TRAPPC2B, TRAPPC2L, TRAPPC3,
TRAPPC3L, TRAPPC4, TRAPPC5, TRAPPC6A, TRAPPC6B, TRAPPC8, TRAPPC9, TRARG1, TRAV1-2, TRAV10, TRAV12-2, TRAV13-1, TRAV13-2, TRAV14DV4, TRAV16, TRAV18, TRAV20, TRAV22, TRAV25, TRAV26-1, TRAV29DV5, TRAV3, TRAV30, TRAV36DV7, TRAV40,
TRAV41, TRAV5, TRAV6, TRAV8-1, TRAV8-3, TRAV8-4, TRBC2, TRBJ1-1, TRBJ1-2, TRBJ1-3, TRBJ1-4, TRBJ1-5, TRBJ1-6, TRBJ2-1, TRBJ2-2, TRBV10-1, TRBV11-3, TRBV12-4, TRBV12-5, TRBV13, TRBV14, TRBV17, TRBV19, TRBV20-1, TRBV20OR9-2,
TRBV24-1, TRBV25-1, TRBV27, TRBV28, TRBV29-1, TRBV30, TRBV4-1, TRBV4-2, TRBV5-4, TRBV5-5, TRBV5-6, TRBV5-7, TRBV6-2, TRBV6-4, TRBV6-5, TRBV6-7, TRBV7-1, TRBV7-2, TRBV7-3, TRBV7-4, TRBV9, TRDC, TRDJ1, TRDMT1, TRDV1,
TRDV2, TREH, TREM1, TREM2, TREML1, TREML2, TREML4, TRERF1, TREX1, TREX2, TRGJ1, TRGJP, TRGJP1, TRGJP2, TRGV1, TRGV2, TRGV3, TRGV4, TRGV5, TRGV8, TRGV9, TRHDE, TRHR, TRIAP1, TRIB1,
TRIB2, TRIB3, TRIL, TRIM10, TRIM11, TRIM13, TRIM14, TRIM15, TRIM16, TRIM16L, TRIM17, TRIM2, TRIM21, TRIM22, TRIM23, TRIM24, TRIM25, TRIM26, TRIM27, TRIM28, TRIM29, TRIM3, TRIM31, TRIM32, TRIM33,
TRIM34, TRIM35, TRIM36, TRIM37, TRIM38, TRIM39, TRIM4, TRIM40, TRIM41, TRIM44, TRIM45, TRIM46, TRIM47, TRIM49D1, TRIM5, TRIM50, TRIM52, TRIM54, TRIM55, TRIM56, TRIM58, TRIM59, TRIM6, TRIM6-TRIM34, TRIM60,
TRIM61, TRIM62, TRIM63, TRIM65, TRIM66, TRIM67, TRIM68, TRIM69, TRIM7, TRIM71, TRIM72, TRIM74, TRIM75, TRIM8, TRIM9, TRIML2, TRIO, TRIOBP, TRIP10, TRIP11, TRIP12, TRIP13, TRIP4, TRIP6, TRIQK,
TRIR, TRIT1, TRMO, TRMT1, TRMT10A, TRMT10B, TRMT10C, TRMT11, TRMT112, TRMT13, TRMT1L, TRMT2A, TRMT2B, TRMT44, TRMT5, TRMT6, TRMT61A, TRMT61B, TRMT9B, TRMU, TRNAU1AP, TRNP1, TRNT1, TRO, TROAP,
TRPA1, TRPC1, TRPC4AP, TRPC6, TRPM1, TRPM2, TRPM3, TRPM4, TRPM5, TRPM6, TRPM7, TRPM8, TRPS1, TRPT1, TRPV1, TRPV2, TRPV3, TRPV4, TRPV5, TRRAP, TRUB1, TRUB2, TSACC, TSC1, TSC2,
TSC22D1, TSC22D2, TSC22D3, TSC22D4, TSEN15, TSEN2, TSEN34, TSEN54, TSFM, TSG101, TSGA10, TSGA13, TSHB, TSHR, TSHZ1, TSHZ2, TSHZ3, TSKS, TSKU, TSLIG1, TSLIG2, TSLIG3A, TSLIG3B, TSLIG3C, TSLP,
TSN, TSNARE1, TSNAX, TSNAX-DISC1, TSNAXIP1, TSPAN1, TSPAN10, TSPAN11, TSPAN12, TSPAN13, TSPAN14, TSPAN15, TSPAN16, TSPAN17, TSPAN18, TSPAN19, TSPAN2, TSPAN3, TSPAN31, TSPAN32, TSPAN33, TSPAN4, TSPAN5, TSPAN6, TSPAN7,
TSPAN8, TSPAN9, TSPEAR, TSPO, TSPOAP1, TSPYL1, TSPYL2, TSPYL4, TSPYL5, TSR1, TSR2, TSR3, TSSC4, TSSK1B, TSSK2, TSSK3, TSSK6, TST, TSTD1, TSTD2, TSTD3P, TTBK1, TTBK2, TTC1, TTC12,
TTC13, TTC14, TTC16, TTC17, TTC19, TTC21A, TTC21B, TTC22, TTC23, TTC23L, TTC24, TTC27, TTC28, TTC29, TTC3, TTC31, TTC32, TTC33, TTC34, TTC38, TTC39A, TTC39B, TTC39C, TTC4, TTC5,
TTC6, TTC7A, TTC7B, TTC8, TTC9, TTC9B, TTC9C, TTF1, TTF2, TTI1, TTI2, TTK, TTL, TTLL1, TTLL10, TTLL11, TTLL12, TTLL13, TTLL2, TTLL3, TTLL4, TTLL5, TTLL6, TTLL7, TTLL8,
TTLL9, TTN, TTPA, TTPAL, TTR, TTYH1, TTYH2, TTYH3, TUB, TUBA1A, TUBA1B, TUBA1C, TUBA3D, TUBA3E, TUBA4A, TUBA4B, TUBA8, TUBAL3, TUBB, TUBB1, TUBB2A, TUBB2B, TUBB3, TUBB4A, TUBB4B,
TUBB6, TUBB8, TUBD1, TUBE1, TUBG1, TUBG2, TUBGCP2, TUBGCP3, TUBGCP4, TUBGCP5, TUBGCP6, TUFM, TUFT1, TULP2, TULP3, TULP4, TUNAR, TUSC1, TUSC2, TUSC3, TUT1, TUT4, TUT7, TVP23A, TVP23B,
TVP23C, TWF1, TWF2, TWIST1, TWIST2, TWNK, TWSG1, TXK, TXLNA, TXLNB, TXLNG, TXN, TXN2, TXNDC11, TXNDC12, TXNDC15, TXNDC16, TXNDC17, TXNDC2, TXNDC5, TXNDC8, TXNDC9, TXNIP, TXNL1, TXNL4A,
TXNL4B, TXNRD1, TXNRD2, TXNRD3, TYK2, TYMP, TYMS, TYR, TYRO3, TYROBP, TYRP1, TYSND1, TYW1, TYW1B, TYW2, TYW3, TYW5, TZMP1, U2AF1, U2AF1L4, U2AF2, U2SURP, UACA, UAP1, UAP1L1,
UBA1, UBA2, UBA3, UBA5, UBA52, UBA6, UBA7, UBAC1, UBAC2, UBALD1, UBALD2, UBAP1, UBAP1L, UBAP2, UBAP2L, UBASH3A, UBASH3B, UBB, UBC, UBD, UBE2A, UBE2B, UBE2C, UBE2D1, UBE2D2,
UBE2D3, UBE2D4, UBE2E1, UBE2E2, UBE2E3, UBE2F, UBE2F-SCLY, UBE2G1, UBE2G2, UBE2H, UBE2I, UBE2J1, UBE2J2, UBE2K, UBE2L3, UBE2L5, UBE2L6, UBE2M, UBE2N, UBE2O, UBE2Q1, UBE2Q2, UBE2QL1, UBE2R2, UBE2S,
UBE2T, UBE2U, UBE2V1, UBE2V2, UBE2W, UBE2Z, UBE3A, UBE3B, UBE3C, UBE3D, UBE4A, UBE4B, UBFD1, UBIAD1, UBL3, UBL4A, UBL5, UBL7, UBLCP1, UBN1, UBN2, UBOX5, UBP1, UBQLN1, UBQLN2,
UBQLN4, UBR1, UBR2, UBR3, UBR4, UBR5, UBR7, UBTD1, UBTD2, UBTF, UBXN1, UBXN10, UBXN11, UBXN2A, UBXN2B, UBXN4, UBXN6, UBXN7, UBXN8, UCHL1, UCHL3, UCHL5, UCK1, UCK2, UCKL1,
UCN, UCN2, UCP2, UCP3, UEVLD, UFC1, UFD1, UFL1, UFM1, UFSP1, UFSP2, UGCG, UGDH, UGGT1, UGGT2, UGP2, UGT1A3, UGT1A6, UGT1A7, UGT1A9, UGT2A3, UGT2B10, UGT2B11, UGT2B15, UGT2B17,
UGT2B7, UGT3A1, UGT3A2, UGT8, UHMK1, UHRF1, UHRF2, UIMC1, ULBP1, ULBP2, ULBP3, ULK1, ULK2, ULK3, ULK4, UMAD1, UMOD, UMODL1, UMPS, UNC119, UNC119B, UNC13A, UNC13B, UNC13C, UNC13D,
UNC45A, UNC50, UNC5A, UNC5B, UNC5C, UNC5CL, UNC79, UNC80, UNC93A, UNC93B1, UNG, UNK, UNKL, UPB1, UPF1, UPF2, UPF3A, UPF3B, UPK1A, UPK1B, UPK2, UPK3A, UPK3B, UPK3BL1, UPP1,
UPP2, UPRT, UQCC1, UQCC2, UQCC3, UQCC4, UQCC5, UQCC6, UQCR10, UQCR11, UQCRB, UQCRC1, UQCRC2, UQCRH, UQCRHL, UQCRQ, URAD, URB1, URB2, URGCP, URGCP-MRPS24, URI1, URM1, UROD, UROS,
USB1, USE1, USF1, USF2, USF3, USH1C, USH1G, USHBP1, USO1, USP1, USP10, USP11, USP12, USP13, USP14, USP15, USP16, USP17L11, USP17L18, USP17L23, USP17L24, USP18, USP19, USP2, USP20,
USP21, USP22, USP24, USP25, USP27X, USP28, USP3, USP30, USP31, USP32, USP33, USP34, USP35, USP36, USP37, USP38, USP39, USP4, USP40, USP41P, USP42, USP43, USP44, USP45, USP46,
USP47, USP48, USP49, USP5, USP50, USP51, USP53, USP54, USP6, USP6NL, USP7, USP8, USP9X, USP9Y, USPL1, UST, UTP11, UTP14A, UTP14C, UTP15, UTP18, UTP20, UTP23, UTP25, UTP3,
UTP4, UTP6, UTRN, UTS2B, UTS2R, UTY, UVRAG, UVSSA, UXS1, UXT, VAC14, VAMP1, VAMP2, VAMP3, VAMP4, VAMP5, VAMP7, VAMP8, VANGL1, VANGL2, VAPA, VAPB, VARS1, VARS2, VASH1,
VASH2, VASN, VASP, VAT1, VAT1L, VAV1, VAV2, VAV3, VAX1, VAX2, VBP1, VCAM1, VCAN, VCF1, VCF2, VCL, VCP, VCPIP1, VCPKMT, VCX, VDAC1, VDAC2, VDAC3, VDR, VEGFA,
VEGFB, VEGFC, VEGFD, VENTX, VEPH1, VEZF1, VEZT, VGF, VGLL1, VGLL2, VGLL3, VGLL4, VHL, VILL, VIM, VIPAS39, VIPR1, VIRMA, VIT, VKORC1, VKORC1L1, VLDLR, VMA12, VMA21, VMA22,
VMAC, VMO1, VMP1, VN1R2, VNN1, VNN2, VNN3P, VOPP1, VPREB1, VPREB3, VPS11, VPS13A, VPS13B, VPS13C, VPS13D, VPS16, VPS18, VPS25, VPS26A, VPS26B, VPS26C, VPS28, VPS29, VPS33A, VPS33B,
VPS35, VPS35L, VPS36, VPS37A, VPS37B, VPS37C, VPS37D, VPS39, VPS41, VPS45, VPS4A, VPS4B, VPS50, VPS51, VPS52, VPS53, VPS54, VPS72, VPS8, VPS9D1, VRK1, VRK2, VRK3, VRTN, VSIG1,
VSIG10, VSIG10L, VSIG4, VSIG8, VSIR, VSNL1, VSTM1, VSTM2A, VSTM2L, VSTM4, VSTM5, VSX1, VSX2, VTA1, VTCN1, VTI1A, VTI1B, VTN, VWA1, VWA2, VWA3A, VWA3B, VWA5A, VWA5B1, VWA5B2,
VWA7, VWA8, VWC2, VWC2L, VWCE, VWDE, VWF, VXN, WAC, WAPL, WARS1, WARS2, WAS, WASF1, WASF2, WASF3, WASHC2A, WASHC2C, WASHC3, WASHC4, WASHC5, WASL, WBP1, WBP11, WBP1L,
WBP2, WBP2NL, WBP4, WDCP, WDFY1, WDFY2, WDFY3, WDFY4, WDHD1, WDPCP, WDR1, WDR11, WDR12, WDR13, WDR17, WDR18, WDR19, WDR20, WDR24, WDR25, WDR26, WDR27, WDR3, WDR31, WDR33,
WDR35, WDR36, WDR37, WDR38, WDR4, WDR41, WDR43, WDR44, WDR45, WDR45B, WDR46, WDR47, WDR48, WDR49, WDR5, WDR53, WDR54, WDR55, WDR59, WDR5B, WDR6, WDR62, WDR64, WDR7, WDR70,
WDR72, WDR73, WDR74, WDR75, WDR76, WDR77, WDR81, WDR82, WDR83, WDR83OS, WDR86, WDR87, WDR88, WDR89, WDR90, WDR91, WDR93, WDR97, WDSUB1, WDTC1, WEE1, WFDC1, WFDC10B, WFDC11, WFDC12,
WFDC13, WFDC2, WFDC3, WFDC5, WFDC6, WFDC8, WFIKKN2, WFS1, WHAMM, WHR1, WHRN, WIF1, WIPF1, WIPF2, WIPF3, WIPI1, WIPI2, WIZ, WLS, WNK1, WNK2, WNK3, WNK4, WNT1, WNT10A,
WNT10B, WNT11, WNT16, WNT2B, WNT3, WNT3A, WNT4, WNT5A, WNT5B, WNT6, WNT7A, WNT7B, WNT9A, WNT9B, WRAP53, WRAP73, WRN, WRNIP1, WSB1, WSB2, WSCD1, WSCD2, WT1, WTAP, WTIP,
WWC1, WWC2, WWC3, WWOX, WWP1, WWP2, WWTR1, XAB2, XAF1, XAGE2, XAGE3, XBP1, XDH, XG, XIAP, XIRP1, XIRP2, XK, XKR6, XKR8, XKR9, XKRX, XPA, XPC, XPNPEP1,
XPNPEP2, XPNPEP3, XPO1, XPO4, XPO5, XPO6, XPO7, XPOT, XPR1, XRCC1, XRCC2, XRCC3, XRCC4, XRCC5, XRCC6, XRN1, XRN2, XRRA1, XTBD1, XXYLT1, XYLB, XYLT1, XYLT2, YAE1, YAF2,
YAP1, YARS1, YARS2, YBEY, YBX1, YBX2, YBX3, YDJC, YEATS2, YEATS4, YES1, YIF1A, YIF1B, YIPF1, YIPF2, YIPF3, YIPF4, YIPF5, YIPF6, YIPF7, YJEFN3, YJU2, YJU2B, YKT6, YLPM1,
YME1L1, YOD1, YPEL1, YPEL2, YPEL3, YPEL4, YPEL5, YRDC, YTHDC1, YTHDC2, YTHDF1, YTHDF2, YTHDF3, YWHAB, YWHAE, YWHAG, YWHAH, YWHAQ, YWHAZ, YY1, YY1AP1, ZACN, ZAP70, ZAR1L, ZBBX,
ZBED1, ZBED11, ZBED2, ZBED3, ZBED4, ZBED5, ZBED6, ZBED8, ZBED8L, ZBP1, ZBTB1, ZBTB10, ZBTB11, ZBTB12, ZBTB14, ZBTB16, ZBTB17, ZBTB18, ZBTB2, ZBTB20, ZBTB21, ZBTB22, ZBTB24, ZBTB25, ZBTB26,
ZBTB3, ZBTB32, ZBTB33, ZBTB34, ZBTB35, ZBTB37, ZBTB38, ZBTB39, ZBTB4, ZBTB40, ZBTB41, ZBTB42, ZBTB43, ZBTB44, ZBTB45, ZBTB46, ZBTB47, ZBTB48, ZBTB49, ZBTB5, ZBTB6, ZBTB7A, ZBTB7B, ZBTB7C, ZBTB8A,
ZBTB8B, ZBTB9, ZC2HC1A, ZC2HC1C, ZC3H10, ZC3H11A, ZC3H11B, ZC3H11D, ZC3H12A, ZC3H12C, ZC3H12D, ZC3H13, ZC3H14, ZC3H15, ZC3H18, ZC3H3, ZC3H4, ZC3H6, ZC3H7A, ZC3H7B, ZC3H8, ZC3HAV1, ZC3HAV1L, ZC3HC1, ZC4H2,
ZCCHC10, ZCCHC12, ZCCHC13, ZCCHC14, ZCCHC17, ZCCHC18, ZCCHC2, ZCCHC24, ZCCHC4, ZCCHC7, ZCCHC8, ZCCHC9, ZCRB1, ZCWPW1, ZCWPW2, ZDBF2, ZDHHC1, ZDHHC11, ZDHHC11B, ZDHHC12, ZDHHC13, ZDHHC14, ZDHHC15, ZDHHC16, ZDHHC17,
ZDHHC18, ZDHHC19, ZDHHC2, ZDHHC20, ZDHHC21, ZDHHC23, ZDHHC24, ZDHHC3, ZDHHC4, ZDHHC5, ZDHHC6, ZDHHC7, ZDHHC8, ZDHHC9, ZEB1, ZEB2, ZER1, ZFAND1, ZFAND2A, ZFAND2B, ZFAND3, ZFAND4, ZFAND5, ZFAND6, ZFAT,
ZFC3H1, ZFHX2, ZFHX3, ZFHX4, ZFP1, ZFP14, ZFP2, ZFP28, ZFP3, ZFP30, ZFP36, ZFP36L1, ZFP36L2, ZFP37, ZFP41, ZFP42, ZFP57, ZFP62, ZFP64, ZFP69, ZFP69B, ZFP82, ZFP90, ZFP91, ZFP91-CNTF,
ZFP92, ZFPL1, ZFPM1, ZFPM2, ZFR, ZFR2, ZFTA, ZFTRAF1, ZFX, ZFY, ZFYVE1, ZFYVE16, ZFYVE19, ZFYVE21, ZFYVE26, ZFYVE27, ZFYVE28, ZFYVE9, ZG16B, ZGLP1, ZGPAT, ZGRF1, ZHX1, ZHX1-C8orf76, ZHX2,
ZHX3, ZIC1, ZIC2, ZIC3, ZIC4, ZIC5, ZIK1, ZIM3, ZKSCAN1, ZKSCAN2, ZKSCAN3, ZKSCAN4, ZKSCAN5, ZKSCAN7, ZKSCAN8, ZMAT1, ZMAT2, ZMAT3, ZMAT4, ZMAT5, ZMIZ1, ZMIZ2, ZMPSTE24, ZMYM1, ZMYM2,
ZMYM3, ZMYM4, ZMYM5, ZMYM6, ZMYND10, ZMYND11, ZMYND12, ZMYND15, ZMYND19, ZMYND8, ZNF10, ZNF100, ZNF101, ZNF106, ZNF107, ZNF112, ZNF114, ZNF117, ZNF12, ZNF121, ZNF124, ZNF132, ZNF133, ZNF134, ZNF135,
ZNF136, ZNF138, ZNF14, ZNF140, ZNF141, ZNF142, ZNF143, ZNF146, ZNF148, ZNF154, ZNF155, ZNF16, ZNF160, ZNF165, ZNF169, ZNF17, ZNF174, ZNF175, ZNF177, ZNF18, ZNF180, ZNF181, ZNF182, ZNF184, ZNF185,
ZNF189, ZNF19, ZNF195, ZNF197, ZNF2, ZNF20, ZNF200, ZNF202, ZNF205, ZNF207, ZNF208, ZNF211, ZNF212, ZNF213, ZNF214, ZNF215, ZNF217, ZNF219, ZNF22, ZNF221, ZNF222, ZNF223, ZNF224, ZNF225, ZNF226,
ZNF227, ZNF229, ZNF23, ZNF230, ZNF232, ZNF233, ZNF234, ZNF235, ZNF236, ZNF239, ZNF24, ZNF248, ZNF25, ZNF250, ZNF251, ZNF253, ZNF254, ZNF256, ZNF257, ZNF26, ZNF260, ZNF263, ZNF264, ZNF266, ZNF267,
ZNF268, ZNF273, ZNF274, ZNF275, ZNF276, ZNF277, ZNF28, ZNF280A, ZNF280B, ZNF280C, ZNF280D, ZNF281, ZNF282, ZNF283, ZNF284, ZNF285, ZNF286A, ZNF286B, ZNF287, ZNF292, ZNF296, ZNF3, ZNF30, ZNF300, ZNF302,
ZNF304, ZNF311, ZNF316, ZNF317, ZNF318, ZNF319, ZNF32, ZNF320, ZNF321P, ZNF322, ZNF324, ZNF324B, ZNF326, ZNF329, ZNF331, ZNF333, ZNF334, ZNF335, ZNF337, ZNF33A, ZNF33B, ZNF34, ZNF341, ZNF343, ZNF345,
ZNF346, ZNF347, ZNF35, ZNF350, ZNF354A, ZNF354B, ZNF354C, ZNF358, ZNF362, ZNF365, ZNF366, ZNF367, ZNF37A, ZNF382, ZNF383, ZNF384, ZNF385A, ZNF385B, ZNF385C, ZNF385D, ZNF391, ZNF394, ZNF395, ZNF396, ZNF397,
ZNF398, ZNF404, ZNF407, ZNF408, ZNF41, ZNF410, ZNF414, ZNF415, ZNF416, ZNF417, ZNF418, ZNF419, ZNF420, ZNF423, ZNF425, ZNF426, ZNF428, ZNF429, ZNF43, ZNF430, ZNF431, ZNF432, ZNF433, ZNF436, ZNF438,
ZNF439, ZNF44, ZNF440, ZNF441, ZNF442, ZNF443, ZNF444, ZNF445, ZNF446, ZNF449, ZNF45, ZNF451, ZNF454, ZNF460, ZNF461, ZNF462, ZNF467, ZNF468, ZNF470, ZNF471, ZNF473, ZNF474, ZNF48, ZNF480, ZNF483,
ZNF484, ZNF485, ZNF486, ZNF487, ZNF488, ZNF490, ZNF491, ZNF493, ZNF496, ZNF497, ZNF500, ZNF501, ZNF502, ZNF503, ZNF506, ZNF507, ZNF510, ZNF511, ZNF511-PRAP1, ZNF512, ZNF512B, ZNF513, ZNF514, ZNF516, ZNF517,
ZNF518A, ZNF518B, ZNF519, ZNF521, ZNF524, ZNF525, ZNF526, ZNF527, ZNF528, ZNF529, ZNF530, ZNF532, ZNF536, ZNF540, ZNF541, ZNF543, ZNF544, ZNF546, ZNF547, ZNF548, ZNF549, ZNF550, ZNF551, ZNF552, ZNF554,
ZNF555, ZNF556, ZNF557, ZNF558, ZNF559, ZNF560, ZNF561, ZNF562, ZNF563, ZNF564, ZNF565, ZNF566, ZNF567, ZNF568, ZNF569, ZNF57, ZNF570, ZNF571, ZNF572, ZNF573, ZNF574, ZNF575, ZNF576, ZNF577, ZNF578,
ZNF579, ZNF580, ZNF581, ZNF582, ZNF583, ZNF584, ZNF585A, ZNF585B, ZNF586, ZNF587, ZNF587B, ZNF589, ZNF592, ZNF593, ZNF594, ZNF595, ZNF596, ZNF597, ZNF598, ZNF599, ZNF600, ZNF605, ZNF606, ZNF607, ZNF608,
ZNF609, ZNF610, ZNF611, ZNF613, ZNF614, ZNF615, ZNF616, ZNF618, ZNF619, ZNF620, ZNF621, ZNF622, ZNF623, ZNF624, ZNF625, ZNF625-ZNF20, ZNF626, ZNF627, ZNF628, ZNF629, ZNF630, ZNF638, ZNF639, ZNF641, ZNF644,
ZNF646, ZNF649, ZNF652, ZNF653, ZNF654, ZNF655, ZNF658, ZNF66, ZNF660, ZNF662, ZNF664, ZNF665, ZNF667, ZNF668, ZNF669, ZNF670, ZNF670-ZNF695, ZNF671, ZNF672, ZNF674, ZNF675, ZNF677, ZNF678, ZNF680, ZNF681,
ZNF682, ZNF683, ZNF684, ZNF687, ZNF688, ZNF689, ZNF69, ZNF691, ZNF692, ZNF695, ZNF696, ZNF697, ZNF699, ZNF7, ZNF70, ZNF700, ZNF701, ZNF703, ZNF704, ZNF705A, ZNF706, ZNF707, ZNF708, ZNF709, ZNF71,
ZNF710, ZNF713, ZNF714, ZNF716, ZNF717, ZNF718, ZNF721, ZNF724, ZNF726, ZNF730, ZNF732, ZNF735, ZNF736, ZNF737, ZNF738, ZNF74, ZNF740, ZNF746, ZNF747, ZNF749, ZNF750, ZNF75A, ZNF75D, ZNF76, ZNF761,
ZNF763, ZNF764, ZNF765, ZNF766, ZNF768, ZNF77, ZNF770, ZNF771, ZNF772, ZNF773, ZNF774, ZNF775, ZNF776, ZNF777, ZNF778, ZNF780A, ZNF780B, ZNF781, ZNF782, ZNF783, ZNF784, ZNF785, ZNF786, ZNF787, ZNF788P,
ZNF789, ZNF79, ZNF790, ZNF791, ZNF792, ZNF793, ZNF799, ZNF8, ZNF80, ZNF800, ZNF804A, ZNF804B, ZNF805, ZNF808, ZNF81, ZNF813, ZNF814, ZNF816, ZNF821, ZNF823, ZNF827, ZNF829, ZNF83, ZNF830, ZNF831,
ZNF835, ZNF836, ZNF837, ZNF839, ZNF84, ZNF841, ZNF843, ZNF844, ZNF845, ZNF846, ZNF85, ZNF850, ZNF852, ZNF853, ZNF860, ZNF862, ZNF865, ZNF875, ZNF878, ZNF879, ZNF880, ZNF888, ZNF891, ZNF91, ZNF92,
ZNF93, ZNF99, ZNFX1, ZNG1A, ZNG1B, ZNG1C, ZNG1E, ZNHIT1, ZNHIT2, ZNHIT3, ZNHIT6, ZNRD2, ZNRF1, ZNRF2, ZNRF3, ZP1, ZP2, ZP3, ZP4, ZPBP, ZPBP2, ZPLD1, ZPR1, ZRANB1, ZRANB2,
ZRANB3, ZRSR2, ZRSR2P1, ZSCAN10, ZSCAN12, ZSCAN16, ZSCAN18, ZSCAN2, ZSCAN20, ZSCAN21, ZSCAN22, ZSCAN23, ZSCAN25, ZSCAN26, ZSCAN29, ZSCAN30, ZSCAN31, ZSCAN32, ZSCAN4, ZSCAN5A, ZSCAN5B, ZSCAN9, ZSWIM1, ZSWIM2, ZSWIM3,
ZSWIM4, ZSWIM5, ZSWIM6, ZSWIM7, ZSWIM8, ZSWIM9, ZUP1, ZW10, ZWILCH, ZWINT, ZXDA, ZXDB, ZXDC, ZYG11A, ZYG11B, ZYX, ZZEF1, ZZZ3

Transcription factor: RELA (RELA proto-oncogene, NF-kB subunit)
